# MEMANTINE HYDROCHLORIDE

Organism: Homo sapiens
Source: DGIdb

Targets (9):
- BCHE (butyrylcholinesterase): PharmGKB
- GRIN1 (glutamate ionotropic receptor NMDA type subunit 1): negative modulator; ChEMBL, DTC
- GRIN2A (glutamate ionotropic receptor NMDA type subunit 2A): negative modulator; ChEMBL, DTC, TEND, TdgClinicalTrial
- GRIN2B (glutamate ionotropic receptor NMDA type subunit 2B): negative modulator; ChEMBL, TEND, TdgClinicalTrial
- GRIN2C (glutamate ionotropic receptor NMDA type subunit 2C): negative modulator; ChEMBL
- GRIN2D (glutamate ionotropic receptor NMDA type subunit 2D): negative modulator; ChEMBL
- GRIN3A (glutamate ionotropic receptor NMDA type subunit 3A): negative modulator; ChEMBL, TEND, TdgClinicalTrial
- GRIN3B (glutamate ionotropic receptor NMDA type subunit 3B): negative modulator; ChEMBL
- NR1I2 (nuclear receptor subfamily 1 group I member 2): PharmGKB
